Hereditary fructose intolerance
Homo sapiens, Harmonizome dataset Reactome Pathways 2024

Hereditary fructose intolerance is an autosomal recessive disorder due to a deficiency of fructose-1-phosphate aldolase activity, which results in an accumulation of fructose-1-phosphate in the liver, kidney, and small intestine, and is characterized by severe abdominal pain, vomiting, and hypoglycemia following ingestion of fructose or other sugars metabolised through fructose-1-phosphate. (Orphanet Rare Disease Ontology, Orphanet_469)

Link: https://reactome.org/PathwayBrowser/#/R-HSA-5657560
Set type: pathway
Association: protein-pathway associations from curated pathways
Measurement: association by literature curation

Genes (1):
ALDOB
